Organism: Danio rerio
Source: FishEnrichr library Phenotype GeneRIF Predicted zscore
Set type: genes predicted for the term from their co-expression with genes already linked to it

Genes (66):
pcdh17 gcgrb cxcr2 msc spred2b pth1b tfpi2 hsp90aa1.2 p2rx3a bbs7 avpr1ab pax3b tnni1a med10 ifng1r rxfp1 cc2d2a nr5a1a sst1.1 sim1a kcnip3b smad7 scube1 pnrc2 emx3
bmp7a mtf1 tafazzin dnaaf11 gbp4 mmachc ghsra galr2b pcdh15a aicda ndr2 reep6 cdx1b pth4 lef1 tgfb1a cyp19a1a cyp21a2 draxina zic3 abrab ldb2a fgf23 msi2b hs2st1a
clcn2b opn4xb mul2 fgf1a kif7 neurog3 zbtb33 fgf5 hsp70.3 npas4a nphs1 nrarpb npas4l hcrt adarb1a cnga2a

Gene list: cerebellar Purkinje cell differentiation
